RNA transport (GO:0050658)
Saccharomyces cerevisiae, YeastEnrichr library GO Biological Process 2018

Set type: genes annotated to a Gene Ontology biological process

Genes (14):
GLE2, MSN5, MTR10, NSP1, NUP1, NUP100, NUP116, NUP133, NUP145, NUP157, NUP170, NUP188, RNA1, YRB1
